Organism: Caenorhabditis elegans
Source: WormEnrichr library RNAi Phenotypes WormBase 2018
Set type: genes associated with a phenotype

Genes (16):
- Y60C6A.2 (Venom protein)
- ZK355.8 (Lipoprotein)
- swsn-4 (SWI/SNF chromatin remodeling complex core catalytic subunit swsn-4)
- pbrm-1 (Bromo domain-containing protein;HMG box domain-containing protein)
- scl-1 (SCP domain-containing protein)
- isw-1 (Chromatin-remodeling complex ATPase chain isw-1)
- smk-1 (Serine/threonine-protein phosphatase 4 regulatory subunit 3-like central domain-containing protein)
- snfc-5 (SWI/SNF Subunit INI1 DNA binding domain-containing protein)
- polh-1 (DNA polymerase eta)
- F35E12.2 (CUB-like domain-containing protein;CUB_2 domain-containing protein)
- hda-3 (Histone deacetylase)
- daf-16 (Forkhead box protein O)
- swsn-7 (ARID domain-containing protein;SWI/SNF chromatin remodeling complex subunit swsn-7)
- xpf-1 (DNA repair endonuclease XPF)
- xpa-1 (XPA C-terminal domain-containing protein)
- hda-2 (Putative histone deacetylase 2)

Set: organism UV hypersensitive WBPhenotype:0000275
